GO term: sister chromatid cohesion
Species: Nakaseomyces glabratus CBS 138
Database: Gene Ontology annotations
Description: The cell cycle process in which the sister chromatids of a replicated chromosome become tethered to each other.
Identifier: GO:0007062
Synonyms: cohesion-mediated DNA tethering
Parent terms: is a cell cycle process; is a chromosome organization
Child terms with annotated genes: mitotic sister chromatid cohesion (2); maintenance of sister chromatid cohesion (5); meiotic sister chromatid cohesion (6); centromeric sister chromatid cohesion (5)
Aspect: biological process
Evidence codes: IEA electronic annotation

Genes annotated directly (3):
- CAGL0C04433g: acts upstream of or within, IEA
- CAGL0F02079g: acts upstream of or within, IEA
- REC8 (Rec8p): acts upstream of or within, IEA

Further genes annotated to more specific terms (8):
CAGL0I08899g, STH1, CAGL0F05797g, CAGL0H06281g, PPH21, CAGL0J11638g, CAGL0F01397g, CAGL0F02959g
